Organism: Mus musculus
Source: Enrichr library miRTarBase 2017
Set type: experimentally supported targets of a microRNA
Resource: http://mirtarbase.mbc.nctu.edu.tw/

Genes (57):
- Epb42 (erythrocyte membrane protein band 4.2)
- Vcl (vinculin)
- Dnase2a (deoxyribonuclease II alpha)
- Dll1 (delta like canonical Notch ligand 1)
- Ankrd28 (ankyrin repeat domain 28)
- St6galnac3 (ST6 (alpha-N-acetyl-neuraminyl-2,3-beta-galactosyl-1,3)-N-acetylgalactosaminide alpha-2,6-sialyltransferase 3)
- Tgif2 (TGFB-induced factor homeobox 2)
- Shisa7 (shisa family member 7)
- Vps9d1 (VPS9 domain containing 1)
- Bcl2 (B cell leukemia/lymphoma 2)
- Wasf1 (WASP family, member 1)
- Mapre1 (microtubule-associated protein, RP/EB family, member 1)
- Fyco1 (FYVE and coiled-coil domain containing 1)
- Ctsa (cathepsin A)
- Prex2 (phosphatidylinositol-3,4,5-trisphosphate-dependent Rac exchange factor 2)
- Ppp1r10 (protein phosphatase 1, regulatory subunit 10)
- Fndc5 (fibronectin type III domain containing 5)
- Mbd4 (methyl-CpG binding domain protein 4)
- C8ORF44-SGK3
- Ccnd1 (cyclin D1)
- Actb (actin, beta)
- Pin1 (peptidyl-prolyl cis/trans isomerase, NIMA-interacting 1)
- Rab11b (RAB11B, member RAS oncogene family)
- Pofut1 (protein O-fucosyltransferase 1)
- Tbc1d2 (TBC1 domain family, member 2)
- Cenpl (centromere protein L)
- Atg9a (autophagy related 9A)
- Vegfb (vascular endothelial growth factor B)
- Rheb (Ras homolog enriched in brain)
- Smco1 (single-pass membrane protein with coiled-coil domains 1)
- ZNF446
- Sema4b (sema domain, immunoglobulin domain (Ig), transmembrane domain (TM) and short cytoplasmic domain, (semaphorin) 4B)
- Cercam (cerebral endothelial cell adhesion molecule)
- Syt1 (synaptotagmin I)
- Trim36 (tripartite motif-containing 36)
- Rgs17 (regulator of G-protein signaling 17)
- Gas1 (growth arrest specific 1)
- Phc3 (polyhomeotic 3)
- Wipf2 (WAS/WASL interacting protein family, member 2)
- Trem2 (triggering receptor expressed on myeloid cells 2)
- Sco1 (SCO1 cytochrome c oxidase assembly protein)
- Cd93 (CD93 antigen)
- Bcl6 (B cell leukemia/lymphoma 6)
- Trmt10a (tRNA methyltransferase 10A)
- Notch1 (notch 1)
- Cnnm3 (cyclin M3)
- Ubp1 (upstream binding protein 1)
- Bloc1s3 (biogenesis of lysosomal organelles complex-1, subunit 3)
- Med22 (mediator complex subunit 22)
- Ywhag (tyrosine 3-monooxygenase/tryptophan 5-monooxygenase activation protein, gamma polypeptide)
- Dusp11 (dual specificity phosphatase 11 (RNA/RNP complex 1-interacting))
- ZNF317
- SLC35E2B
- Slc22a12 (solute carrier family 22 (organic anion/cation transporter), member 12)
- Siral2 (SIR2 antiphage like 2)
- Brca1 (breast cancer 1, early onset)
- Sirt1 (sirtuin 1)

Gene set: mmu-miR-34a-5p
